chr1 137966455 137966718
Mus musculus, miEAA, miRBase Cluster precursor

microRNAs (2):
- mmu-mir-181a-1
- mmu-mir-181b-1
